Organism: Homo sapiens
Source: miEAA, NPInter mature

microRNAs (14):
hsa-miR-149-3p, hsa-miR-154-3p, hsa-miR-155-3p, hsa-miR-22-3p, hsa-miR-27a-3p, hsa-miR-27b-3p, hsa-miR-3064-3p, hsa-miR-3190-5p, hsa-miR-335-3p, hsa-miR-34c-3p, hsa-miR-513c-5p, hsa-miR-514b-3p, hsa-miR-551b-3p, hsa-miR-6504-3p

microRNA set: HJURP
